Relations of Homo sapiens ACRV1 in curated interaction databases, through Pathway Commons

ACRV1 interacts with CFTR (IntAct) [PMID 35156780]; CISD2 (IntAct) [PMID 32814053]; DDX39A (BioGRID) [PMID 32393512]; PANK2 (IntAct) [PMID 32814053]; PPT1 (IntAct) [PMID 32814053]; SPRED1 (IntAct) [PMID 32814053]; TRIM68 (BioGRID) [PMID 33961781]; TSC1 (IntAct) [PMID 32814053].